increased IgG1 level
Mus musculus, Mouse Genome Informatics, Mammalian Phenotype annotations of single-gene genotypes

greater than normal immunoglobulin class G1 level

Identifier: MP:0008499
Parent terms: is a increased IgG level; is a abnormal IgG1 level

Genes whose perturbation gives this phenotype (83):
- Btn2a2 (butyrophilin, subfamily 2, member A2): Btn2a2<tm1.2Wrth>/Btn2a2<tm1.2Wrth> PMID:26809444
- Zap70 (zeta-chain (TCR) associated protein kinase): Zap70<m6Hefl>/Zap70<m6Hefl> PMID:17767948
- Il2ra (interleukin 2 receptor, alpha chain): Il2ra<tm1Dw>/Il2ra<tm1Dw> PMID:7584142
- Rasgrp1 (RAS guanyl releasing protein 1): Rasgrp1<tm1.1Wz>/Rasgrp1<tm1.1Wz> PMID:22719950
- Rgs13 (regulator of G-protein signaling 13): Rgs13<tm1.1Jhk>/Rgs13<tm1.1Jhk> PMID:23533672
- Mir150 (microRNA 150): Mir150<tm1Rsky>/Mir150<tm1Rsky> PMID:17923094
- Igh (immunoglobulin heavy chain complex): Igh<tm1.2Rsky>/Igh<+> PMID:17420268
- Fas (Fas cell surface death receptor): Fas<tm1Osa>/Fas<tm1Osa> PMID:8700897; Fas<lpr>/Fas<lpr>; Fas<lpr>/Fas<lpr> PMID:11737079
- Retnla (resistin like alpha): Retnla<tm1Mer>/Retnla<tm1Mer> PMID:19349464
- Cdkn1a (cyclin dependent kinase inhibitor 1A): Cdkn1a<tm1Tyj>/Cdkn1a<tm1Tyj> PMID:10655105
- Cd22 (CD22 antigen): Cd22<tm3Lnit>/Cd22<tm3Lnit> PMID:23836650
- Cyld (CYLD lysine 63 deubiquitinase): Cyld<tm1.1Awai>/Cyld<tm1.1Awai> PMID:17923499
- Ash1l (ASH1 like histone lysine methyltransferase): Ash1l<Tn(pb-Act-RFP)1.AF0-180T25Zhu>/Ash1l<Tn(pb-Act-RFP)1.AF0-180T25Zhu> PMID:24012418
- Adcy9 (adenylate cyclase 9): Adcy9<Gt(OST193739)Lex>/Adcy9<Gt(OST193739)Lex>
- Nfkb1 (nuclear factor of kappa light polypeptide gene enhancer in B cells 1, p105): Nfkb1<tm1Brv>/Nfkb1<tm1Brv> PMID:9529315
- Clec4a2 (C-type lectin domain family 4, member a2): Clec4a2<tm1Yiw>/Clec4a2<tm1Yiw> PMID:18204462
- Cd274 (CD274 antigen): Cd274<tm1Lpc>/Cd274<tm1Lpc> PMID:20639491
- Gm40600 (predicted gene, 40600): Gm40600<em1Cya>/Gm40600<em1Cya> PMID:33987830
- Lax1 (lymphocyte transmembrane adaptor 1): Lax1<tm1Wz>/Lax1<tm1Wz> PMID:15843560
- H2-Oa (histocompatibility 2, O region alpha locus): H2-Oa<tm1Lkar>/H2-Oa<tm1Lkar> PMID:9492004
- Niban3 (niban apoptosis regulator 3): Niban3<tm1Jyw>/Niban3<tm1Jyw> PMID:31412363
- Tnfsf13 (tumor necrosis factor (ligand) superfamily, member 13): Tnfsf13<tm1Pod>/Tnfsf13<tm1Pod> PMID:19016524
- Flg (filaggrin): Flg<ft>/Flg<ft> PMID:19349982; Flg<tm1Amag>/Flg<tm1Amag> PMID:22409988
- Tnfrsf21 (tumor necrosis factor receptor superfamily, member 21): Tnfrsf21<tm1Vmd>/Tnfrsf21<tm1Vmd> PMID:11714751; Tnfrsf21<tm1Ddy>/Tnfrsf21<tm1Ddy> PMID:12515813
- Il2 (interleukin 2): Il2<tm1Hor>/Il2<tm1Hor> PMID:1830926
- Cacnb4 (calcium channel, voltage-dependent, beta 4 subunit): Cacnb4<lh>/Cacnb4<lh> PMID:410895
- Btla (B and T lymphocyte associated): Btla<tm1Kmm>/Btla<tm1Kmm> PMID:12796776
- Lyn (Lyn proto-oncogene, Src family tyrosine kinase): Lyn<tm1Sor>/Lyn<tm1Sor> PMID:11509585
- Zscan10 (zinc finger and SCAN domain containing 10): Zscan10<Gt(285B6)1.1Cmhd>/Zscan10<Gt(285B6)1.1Cmhd> PMID:25111779
- Myd88 (myeloid differentiation primary response gene 88): Myd88<tm1Aki>/Myd88<tm1Aki> PMID:16703567
- Fcrlb (Fc receptor-like B): Fcrlb<tm1Pdb>/Fcrlb<tm1Pdb> PMID:20869045
- Map4k5 (mitogen-activated protein kinase kinase kinase kinase 5): Map4k5<Gt(OST218153)Lex>/Map4k5<Gt(OST218153)Lex>
- Nfatc2 (nuclear factor of activated T cells, cytoplasmic, calcineurin dependent 2): Nfatc2<tm1Srf>/Nfatc2<tm1Srf> PMID:14573689
- Cmah (cytidine monophospho-N-acetylneuraminic acid hydroxylase): Cmah<tm1Ykoz>/Cmah<tm1Ykoz> PMID:17296732
- Mbl1 (mannose-binding lectin (protein A) 1): Mbl1<tm1Rala>/Mbl1<tm1Rala> PMID:17404294
- Tank (TRAF family member-associated Nf-kappa B activator): Tank<tm1Aki>/Tank<tm1Aki> PMID:19668221
- Fasl (Fas ligand): Fasl<gld>/Fasl<gld> PMID:6693832; Fasl<gld>/Fasl<gld> PMID:19794494; Fasl<tm1.1Ast>/Fasl<tm1.1Ast> PMID:19794494
- Fcgr2b (Fc receptor, IgG, low affinity IIb): Fcgr2b<tm1Ttk>/Fcgr2b<tm1Ttk> PMID:8552190; Fcgr2b<tm1Kgcs>/Fcgr2b<+> PMID:23109709
- Foxp3 (forkhead box P3): Foxp3<tm1Tch>/Y PMID:16275384
- Adgrg3 (adhesion G protein-coupled receptor G3): Adgrg3<tm1Zgwg>/Adgrg3<tm1Zgwg> PMID:24113187
- Ikzf3 (IKAROS family zinc finger 3): Ikzf3<tm1Kge>/Ikzf3<tm1Kge> PMID:9806640
- Tnip1 (TNFAIP3 interacting protein 1): Tnip1<tm1.1Pcoh>/Tnip1<tm1.1Pcoh> PMID:21606507; Tnip1<Gt(E059E05)Wrst>/Tnip1<Gt(E059E05)Wrst> PMID:22011580
- Dusp4 (dual specificity phosphatase 4): Dusp4<tm1Plev>/Dusp4<tm1Plev> PMID:21085614
- Traf3ip2 (TRAF3 interacting protein 2): Traf3ip2<tm1.1Lix>/Traf3ip2<tm1.1Lix> PMID:22585710
- Uxs1 (UDP-glucuronate decarboxylase 1): Uxs1<tm1Lex>/Uxs1<+>
- Ccr5 (C-C motif chemokine receptor 5): Ccr5<tm1Brv>/Ccr5<tm1Brv> PMID:9558111
- Ccr7 (C-C motif chemokine receptor 7): Ccr7<tm1Rfor>/Ccr7<tm1Rfor> PMID:10520991
- Ifit2 (interferon-induced protein with tetratricopeptide repeats 2): Ifit2<tm1.1Ebsb>/Ifit2<tm1.1Ebsb> PMID:26263558
- Prkcd (protein kinase C, delta): Prkcd<tm1Kin>/Prkcd<tm1Kin> PMID:11976687; Prkcd<tm1Qxu>/Prkcd<tm1Qxu> PMID:11976686
- Tnfsf10 (tumor necrosis factor (ligand) superfamily, member 10): Tnfsf10<tm1Mjs>/Tnfsf10<tm1Mjs> PMID:12577054
- Sema4b (sema domain, immunoglobulin domain (Ig), transmembrane domain (TM) and short cytoplasmic domain, (semaphorin) 4B): Sema4b<tm1Akum>/Sema4b<tm1Akum> PMID:21270411
- Zc3h12a (zinc finger CCCH type containing 12A): Zc3h12a<tm1Aki>/Zc3h12a<tm1Aki> PMID:19322177
- Stat6 (signal transducer and activator of transcription 6): Stat6<tm1Jni>/Stat6<tm1Jni> PMID:9492006
- Il2rb (interleukin 2 receptor, beta chain): Il2rb<tm1Mak>/Il2rb<tm1Mak> PMID:7770771
- Jak1 (Janus kinase 1): Jak1<M1Mhda>/Jak1<+> PMID:23791841
- Ccr4 (C-C motif chemokine receptor 4): Ccr4<tm1Pwr>/Ccr4<tm1Pwr> PMID:12154006
- Pstpip2 (proline-serine-threonine phosphatase-interacting protein 2): Pstpip2<Lupo>/Pstpip2<Lupo> PMID:16397132
- Tnfrsf13b (tumor necrosis factor receptor superfamily, member 13b): Tnfrsf13b<tm1Vmd>/Tnfrsf13b<tm1Vmd> PMID:11429549
- Gadd45a (growth arrest and DNA-damage-inducible 45 alpha): Gadd45a<tm1Ajf>/Gadd45a<tm1Ajf> PMID:11970874
- Dlk1 (delta like non-canonical Notch ligand 1): Dlk1<tm1Srba>/Dlk1<tm1Srba> PMID:18513163
- Tcra (T cell receptor alpha chain): Tcra<tm1Mjo>/Tcra<tm1Mjo> PMID:8208291; Tcra<Ln1Ogu>/Tcra<+> PMID:17785826
- Ptpn22 (protein tyrosine phosphatase, non-receptor type 22 (lymphoid)): Ptpn22<tm1Achn>/Ptpn22<tm1Achn> PMID:14752163; Ptpn22<tm2Achn>/Ptpn22<tm2Achn> PMID:14752163; Ptpn22<tm1.1Draw>/Ptpn22<tm1.1Draw> PMID:23619366; 1 more
- Gabpb2 (GA repeat binding protein, beta 2): Gabpb2<Gt(RRJ488)Byg>/Gabpb2<Gt(RRJ488)Byg> PMID:18628204
- Gpr132 (G protein-coupled receptor 132): Gpr132<tm1Witt>/Gpr132<tm1Witt> PMID:11371358
- Ccl2 (C-C motif chemokine ligand 2): Ccl2<tm1Rol>/Ccl2<tm1Rol> PMID:11257138
- Igha (immunoglobulin heavy constant alpha): Igha<tm1Grh>/Igha<tm1Grh> PMID:10072491
- Il10 (interleukin 10): Il10<tm1Cgn>/Il10<tm1Cgn> PMID:10811896
- Rnf128 (ring finger protein 128): Rnf128<tm1Cdon>/Rnf128<tm1Cdon> PMID:20493730
- Ppia (peptidylprolyl isomerase A): Ppia<tm1Lubn>/Ppia<tm1Lubn> PMID:15308100
- Ighg1 (immunoglobulin heavy constant gamma 1 (G1m marker)): Ighg1<em1Wliu>/Ighg1<em1Wliu> PMID:30287618
- Pkn1 (protein kinase N1): Pkn1<tm1Kik>/Pkn1<tm1Kik> PMID:23223530
- Efhd2 (EF hand domain containing 2): Efhd2<tm1(KOMP)Vlcg>/Efhd2<tm1(KOMP)Vlcg> PMID:25092375
- Fcrla (Fc receptor-like A): Fcrla<tm1.1Cln>/Fcrla<tm1.1Cln> PMID:20668221
- Tcirg1 (T cell, immune regulator 1, ATPase, H+ transporting, lysosomal V0 protein A3): Tcirg1<tm1Utku>/Tcirg1<tm1Utku> PMID:15294947
- Lat (linker for activation of T cells): Lat<tm1.1Mal>/Lat<tm1.1Mal> PMID:12065839; Lat<tm1.1Lov>/Lat<tm1.1Lov> PMID:12065840; Lat<tm2.1Mal>/Lat<tm2.1Mal> PMID:12970761
- Retnlb (resistin like beta): Retnlb<tm1Mer>/Retnlb<tm1Mer> PMID:18802073
- Ifng (interferon gamma): Ifng<tm1Ts>/Ifng<tm1Ts> PMID:8228818; Ifng<tm1Ts>/Ifng<tm1Ts> PMID:7908325; Ifng<tm1Ts>/Ifng<tm1Ts> PMID:9647229
- Nfkbie (nuclear factor of kappa light polypeptide gene enhancer in B cells inhibitor, epsilon): Nfkbie<tm1Syme>/Nfkbie<tm1Syme> PMID:10570287
- Il6st (interleukin 6 signal transducer): Il6st<tm1Thir>/Il6st<tm1Thir> PMID:12370259
- Bhlhe40 (basic helix-loop-helix family, member e40): Bhlhe40<tm1Tan>/Bhlhe40<tm1Tan> PMID:11668339
- Il13ra1 (interleukin 13 receptor, alpha 1): Il13ra1<tm1Twy>/Y PMID:18066066
- Cabin1 (calcineurin binding protein 1): Cabin1<tm1.1Che>/Cabin1<tm1.1Che> PMID:11714752
- Abcb1a (ATP-binding cassette, sub-family B member 1A): Abcb1a<tm1Bor>/Abcb1a<tm1Bor> PMID:9820555
